Organism: Saccharomyces cerevisiae S288C
Source: Saccharomyces Genome Database phenotype annotations

Genes whose perturbation gives this phenotype (2):
- IDH2 (isocitrate dehydrogenase (NAD(+)) IDH2): reduction of function, classical genetics PMID:11714283
- NDI1 (NADH-ubiquinone reductase (H(+)-translocating) NDI1): null, classical genetics, either rich or minimal medium PMID:1900238

Phenotype: utilization of carbon source: absent (acetic acid)
Parent terms: is a utilization of carbon source: absent
